Ohdo syndrome, SBBYS variant
Homo sapiens, Alliance of Genome Resources disease annotations

A Ohdo syndrome that is characterized by blepharophimosis, ptosis and intellectual disability and that has material basis in heterozygous mutation in the KAT6B gene on chromosome 10q22.

Identifier: DOID:0060290
Synonyms: blepharophimosis and mental retardation syndrome, Say-Barber-Biesecker-Young-Simpson type; blepharophimosis-intellectual deficit syndrome, Say-Barber-Biesecker-Young-Simpson type; blepharophimosis - intellectual disability syndrome; blepharophimosis-intellectual disability syndrome, SBBYS type; mental retardation-unusual facies-hypothyroidism; Ohdo Syndrome, Say-Barber-Biesecker Variant
Parent terms: is a congenital hypothyroidism; is a Ohdo syndrome; is a Facies; is a Joint Instability
Evidence codes: IAGP association of genotype and phenotype

Associated genes (1):
- KAT6B (lysine acetyltransferase 6B): implicated, IAGP PMID:22077973; IAGP
